Organism: Gallus gallus
Source: Gene Ontology annotations
Aspect: cellular component
Evidence codes: IBA biological aspect of ancestor; IDA direct assay; IEA electronic annotation

Genes annotated directly (1):
- H1-0 (H1.0 H5 linker histone): part of, IDA PMID:2181148; IDA PMID:26212454; IEA

Genes annotated directly: part of, IEA; IBA (23):
- A0A8V0YF45
- A0A8V0YH91
- A0A8V0YLZ9
- A0A8V0YVZ5
- F1P5G5
- H2A2BL (H2A histone 2BL)
- H2AC39 (H2A clustered histone 39)
- H2AFB2 (H2A histone FB2)
- H2AFYMACROH2A1 (macroH2A.1 histone)
- H2AX (H2A.X variant histone)
- H2AZ1 (H2A.Z variant histone 1)
- H2AZ2 (H2A.Z variant histone 2)
- H2B-I
- H2B-VII
- H2BC35 (H2B clustered histone 35)
- H2BC38 (H2B clustered histone 38)
- H2BK1 (H2B.K variant histone 1)
- H3-3A (H3.3 variant histone A)
- H3-3B (H3.3 variant histone B)
- HIST1H2B5L (histone cluster 1, H2B-V-like (similar to human histone cluster 1, class H2B genes))
- MACROH2A2 (macroH2A.2 histone)
- P02263
- P35062

Genes annotated directly: part of, IEA (32):
A0A8V0X2J5 A0A8V0Y8Y5 A0A8V0YDA5 A0A8V0YNX2 A0A8V0YP06 A0A8V0ZGC6 ACTL6A BRD8 CENPA EP400 EPC2 GLYR1 H1-01 H1-010 H1-03 H1-10 H1-1L H1-1R H4C37 H4C38 HP1BP3 ING3 IRF4 KAT6B MPHOSPH8
MRGBP P09987 P15340 SHPRH SLF1 VPS72 YEATS4

GO term: nucleosome
A complex comprised of DNA wound around a multisubunit core and associated proteins, which forms the primary packing unit of DNA into higher order structures.
Identifier: GO:0000786
Parent terms: is a protein-DNA complex; part of chromatin
Child terms with annotated genes: CENP-A containing nucleosome (1)
